Organism: Mus musculus
Source: PanglaoDB
Organ: Brain
Germ layer: Ectoderm

Canonical markers (14):
Olig2 Gli3 Gfap Vcam1 Riiad1 Hes5 Emx2 Pdgfd Pax6 Notch3 Spry1 Axin2 Cdh4 Slc1a3

Cell type: Radial glia cells
